Organism: Rattus norvegicus
Source: Gene Ontology annotations
Aspect: biological process
Evidence codes: IEA electronic annotation; ISO sequence orthology

Genes annotated directly (1):
- Tyrobp (transmembrane immune signaling adaptor Tyrobp): involved in, IEA; ISO

Further genes annotated to more specific terms (171):
Abcc1, Adam10, Adam9, Adora3, Ager, Aif1, Anxa1, Anxa3, App, Batf, Batf2, Batf3, Btk, C1qa, C1qtnf4, C5ar1, Camk4, Camp, Card6, Casp1, Cbl, Ccl3, Ccl5, Cd300a, Cd48,
Cd86, Cd99, Chga, Clnk, Clu, Crtc3, Csf1r, Csf2, Ctsg, Cx3cl1, Cx3cr1, Cxcl6, Cxcr2, Dcstamp, Dhrs2, Dnase1, Dnase1l3, Dock2, Dysf, Edn2, Enpp3, Epsti1, F2rl1, Fcar, Fcer1a,
Fcer1g, Fcer2, Fcgr2a, Fcgr3a, Foxp1, Fpr2, Gimap5, Gkn2, Gnai1, Gnaq, Gpr15lg, Grn, Grp, Havcr2, Hmgb1, Hspa12a, Hyal2, Ifi35, Ifnb1, Ifng, Ifngr1, Ifngr2, Il10, Il10ra, Il13,
Il15, Il18, Il18rap, Il33, Il4, Irf4, Itgam, Itgb6, Itgb8, Jak2, Jmjd6, Jun, Kars1, Kcnj8, Kit, Kmt2e, Lbp, Lcn10, Lcp2, Lilrb4, LOC134481532, Ltbr, Lyn, Milr1, Mrgprx2,
Myd88, Myo1f, Naglu, Nampt, Ndrg1, Nfkbiz, Nmi, Notch2, Npy, Nr4a1, Nr4a3, Pi4k2a, Pilrb1, Pirb, Pla2g10, Pla2g3, Plcg2, Prg3, Prkcd, Prkce, Psen1, Pycard, Rab44, Rasgrp1, Rbpj,
Relb, Rhoh, Sbno2, Scn11a, Scnn1b, Serpine1, Slamf1, Slc11a1, Slc18a2, Slc7a2, Snap23, Snca, Spi1, Spn, Stard7, Stk39, Stx11, Stxbp2, Stxbp3, Sucnr1, Syk, Tex101, Tgfb1, Tgfbr2, Thy1,
Ticam1, Tlr1, Tlr2, Tlr3, Tlr4, Tlr6, Tlr9, Tmem106a, Tmem229b, Tnf, Tnfsf9, Traf3ip2, Traf6, Trem2, Trex1, Trpv1, Ubd, Vamp2, Vamp7, Wnk4, Ywhaz

GO term: myeloid leukocyte activation
A change in the morphology or behavior of a myeloid leukocyte resulting from exposure to an activating factor such as a cellular or soluble ligand.
Identifier: GO:0002274
Synonyms: myeloid leucocyte activation
Parent terms: is a leukocyte activation
Child terms with annotated genes: myeloid dendritic cell activation (32); myeloid cell activation involved in immune response (64); granulocyte activation (37); macrophage activation (72); monocyte activation (8); mast cell activation (33)
